GO0009395 phospholipid catabolic process
Rattus norvegicus, miEAA, miRWalk GO mature

microRNAs (1):
rno-miR-338-3p
